# rno-miR-378b

Organism: Rattus norvegicus
Source: miRDB v6.0
Method: targets predicted by MirTarget, scored from 50 to 100; a score above 80 is most likely real

Predicted targets, score 80 to 90 (10):
- Tmem135 (transmembrane protein 135)
- Pnpt1 (polyribonucleotide nucleotidyltransferase 1)
- Gspt1 (G1 to S phase transition 1)
- Jund (JunD proto-oncogene, AP-1 transcription factor subunit)
- Robo3 (roundabout guidance receptor 3)
- Pip4p2 (phosphatidylinositol-4,5-bisphosphate 4-phosphatase 2)
- Rnf34 (ring finger protein 34)
- Noc3l (NOC3-like DNA replication regulator)
- Cep55 (centrosomal protein 55)
- Klhl31 (kelch-like family member 31)

Predicted targets, score 90 to 100 (3):
Extl2, Cp, Eml5
